# opisthorchiasis

Organism: Xenopus tropicalis
Source: Alliance of Genome Resources disease annotations
Evidence codes: IEA electronic annotation

A parasitic helminthiasis infectious disease that involves parasitic infection of the liver, pancreas and gall bladder by Opisthorchis viverrini or Opisthorchis felineus. The symptoms include dyspepsia, abdominal pain, diarrhea, constipation, hepatomegaly, cholangitis, cholecystitis, and cholangiocarcinoma.

Associated genes (1):
- actr3 (ARP3 actin-related protein 3 homolog): implicated via orthology, IEA based on ACTR3 (Hsa)

Identifier: DOID:13768
Synonyms: infection by Opisthorchis; opisthorchiases
Parent terms: is a gallbladder disease; is a pancreas disease; is a liver disease; is a fasciolopsiasis
